Decreased Circulating Calcium Level (MP:0000195)
Mus musculus, Enrichr library KOMP2 Mouse Phenotypes 2022

Set type: genes associated with a phenotype
Resource: https://www.mousephenotype.org/

Genes (117):
- Krt7 (keratin 7)
- Oaz2 (ornithine decarboxylase antizyme 2)
- Necap2 (NECAP endocytosis associated 2)
- Wdr73 (WD repeat domain 73)
- Pld4 (phospholipase D family member 4)
- Ensa (endosulfine alpha)
- Cyp27b1 (cytochrome P450, family 27, subfamily b, polypeptide 1)
- Tex261 (testis expressed gene 261)
- Klf12 (Kruppel-like transcription factor 12)
- Sec31b (SEC31 homolog B, COPII coat complex component)
- Rbmx (RNA binding motif protein, X chromosome)
- Rab19 (RAB19, member RAS oncogene family)
- Dll1 (delta like canonical Notch ligand 1)
- Med11 (mediator complex subunit 11)
- Prpf6 (pre-mRNA splicing factor 6)
- Spg11 (SPG11, spatacsin vesicle trafficking associated)
- Rras (RAS oncogene related)
- Fbxo11 (F-box protein 11)
- Gclc (glutamate-cysteine ligase, catalytic subunit)
- Pcsk5 (proprotein convertase subtilisin/kexin type 5)
- Mindy1 (MINDY lysine 48 deubiquitinase 1)
- Rnf180 (ring finger protein 180)
- Zfand3 (zinc finger, AN1-type domain 3)
- Bcl7c (B cell CLL/lymphoma 7C)
- Tnfrsf1a (tumor necrosis factor receptor superfamily, member 1a)
- Pold4 (polymerase (DNA-directed), delta 4)
- Cenpo (centromere protein O)
- Fam222a (family with sequence similarity 222, member A)
- Nsl1 (NSL1, MIS12 kinetochore complex component)
- Dnajc2 (DnaJ heat shock protein family (Hsp40) member C2)
- Cnih2 (cornichon family AMPA receptor auxiliary protein 2)
- Arl5c (ADP-ribosylation factor-like 5C)
- Celf4 (CUGBP, Elav-like family member 4)
- Hspb1 (heat shock protein family B (small) member 1)
- Bhlhe40 (basic helix-loop-helix family, member e40)
- Serpinb10 (serine (or cysteine) peptidase inhibitor, clade B (ovalbumin), member 10)
- Ubp1 (upstream binding protein 1)
- Tldc2 (TBC/LysM associated domain containing 2)
- Arhgap22 (Rho GTPase activating protein 22)
- Neil2 (nei like 2 (E. coli))
- Tspan7 (tetraspanin 7)
- Ctso (cathepsin O)
- Rreb1 (ras responsive element binding protein 1)
- Pth (parathyroid hormone)
- Rwdd2a (RWD domain containing 2A)
- Pitpnm1 (phosphatidylinositol transfer protein, membrane-associated 1)
- Lin52 (lin-52 DREAM MuvB core complex component)
- Atp2b1 (ATPase, Ca++ transporting, plasma membrane 1)
- Art1 (ADP-ribosyltransferase 1)
- Cyb561 (cytochrome b-561)
- Fbxo10 (F-box protein 10)
- Adipor1 (adiponectin receptor 1)
- Tgif2 (TGFB-induced factor homeobox 2)
- Peds1 (plasmanylethanolamine desaturase 1)
- Il2ra (interleukin 2 receptor, alpha chain)
- Nedd1 (neural precursor cell expressed, developmentally down-regulated gene 1)
- Nfkb1 (nuclear factor of kappa light polypeptide gene enhancer in B cells 1, p105)
- C2cd2 (C2 calcium-dependent domain containing 2)
- Sidt2 (SID1 transmembrane family, member 2)
- Rgp1 (RAB6A GEF compex partner 1)
- Chaf1b (chromatin assembly factor 1, subunit B)
- Abhd8 (abhydrolase domain containing 8)
- Six1 (sine oculis-related homeobox 1)
- Cdh18 (cadherin 18)
- Tcea2 (transcription elongation factor A (SII), 2)
- Zfyve26 (zinc finger, FYVE domain containing 26)
- Lrrc8c (leucine rich repeat containing 8 family, member C)
- Rin3 (Ras and Rab interactor 3)
- Stxbp4 (syntaxin binding protein 4)
- Mmaa (methylmalonic aciduria (cobalamin deficiency) type A)
- Pkp4 (plakophilin 4)
- Tubal3 (tubulin, alpha-like 3)
- Rint1 (RAD50 interactor 1)
- Rapgef4 (Rap guanine nucleotide exchange factor (GEF) 4)
- Mrps25 (mitochondrial ribosomal protein S25)
- Sag (S-antigen, retina and pineal gland (arrestin))
- Hlcs (holocarboxylase synthetase (biotin- [propriony-Coenzyme A-carboxylase (ATP-hydrolysing)] ligase))
- Tial1 (Tia1 cytotoxic granule-associated RNA binding protein-like 1)
- Tctn3 (tectonic family member 3)
- Dpp8 (dipeptidylpeptidase 8)
- Fam43a (family with sequence similarity 43, member A)
- Mynn (myoneurin)
- S100a16 (S100 calcium binding protein A16)
- Clk1 (CDC-like kinase 1)
- Sik3 (SIK family kinase 3)
- Slc38a10 (solute carrier family 38, member 10)
- Cd200 (CD200 molecule)
- Phex (phosphate regulating endopeptidase homolog, X-linked)
- Dpf3 (double PHD fingers 3)
- Prom2 (prominin 2)
- Cpeb4 (cytoplasmic polyadenylation element binding protein 4)
- Cracdl (capping protein inhibiting regulator of actin like)
- Mmp15 (matrix metallopeptidase 15)
- Acbd5 (acyl-Coenzyme A binding domain containing 5)
- Vkorc1l1 (vitamin K epoxide reductase complex, subunit 1-like 1)
- Papola (poly (A) polymerase alpha)
- Actr3b (ARP3 actin-related protein 3B)
- Col16a1 (collagen, type XVI, alpha 1)
- Ykt6 (YKT6 v-SNARE homolog (S. cerevisiae))
- Rpia (ribose 5-phosphate isomerase A)
- Wbp1l (WW domain binding protein 1 like)
- Fryl (FRY like transcription coactivator)
- Rgl3 (ral guanine nucleotide dissociation stimulator-like 3)
- Agpat1 (1-acylglycerol-3-phosphate O-acyltransferase 1)
- Acy3 (aminoacylase 3)
- Eps8l2 (EPS8-like 2)
- Ctsa (cathepsin A)
- Pdgfrl (platelet-derived growth factor receptor-like)
- Etv6 (ets variant 6)
- Abcc5 (ATP-binding cassette, sub-family C member 5)
- Gpcpd1 (glycerophosphocholine phosphodiesterase 1)
- Reps2 (RALBP1 associated Eps domain containing protein 2)
- Ermp1 (endoplasmic reticulum metallopeptidase 1)
- Kctd9 (potassium channel tetramerisation domain containing 9)
- Neurod2 (neurogenic differentiation 2)
- Cdh23 (cadherin related 23 (otocadherin))
- Tmem100 (transmembrane protein 100)
